# Glucagonoma

Organism: Homo sapiens
Source: Enrichr library Rare Diseases AutoRIF ARCHS4 Predictions
Set type: genes associated with a disease
Resource: https://amp.pharm.mssm.edu/geneshot/

Genes (200):
USH1C, EPB41L3, TMEM37, GCH1, MNX1, QPCT, TMEM127, SPRYD3, UNC13A, GAA, CASR, TEF, RNF19B, SYT7, NGEF, SSTR3, CNTN1, RASGRF1, IAPP, CRYBA2, IDS, SUSD6, ABCC8, SLC22A17, RP11-385J1.3,
RNASEK, UNC5CL, NEURL1, KCNMB2, PSD, SLC38A4, SOWAHA, ARL8A, GRINA, TOLLIP, NPTN, LRP11, TPD52, PEMT, BCL2L2, CHGB, HPCA, ARHGEF11, PAPSS2, AGAP3, SHISAL2B, TMEM176A, CPE, ARFGEF3, ATP6AP2,
NEUROD1, ERLN, RIMBP2, TMEM63B, CDH22, FXYD6-FXYD2, GBA1, TPRG1L, SEC22B, GPX3, MAP3K10, PARM1, ST8SIA3, CHMP4B, CFC1, TM4SF4, GDA, TSPYL1, PFKFB2, G6PC2, ELAPOR1, WBP2, DEPP1, PCSK2, PTPRN,
GNAS, ABHD12, ARHGEF10L, ATP6V1E1, MAST3, INS, TOM1, SLC7A8, MAPK13, SMIM22, SGPP2, ANKH, NCDN, KCNK16, RIN2, DNAJB2, TSPAN7, TMEM61, SMPD1, CTSA, TMEM59, MYO1D, SLC30A8, NAPA, SH3GL2,
PAM, SMPDL3A, SSR4, PCSK1, DYNLT3, UCN3, ENPP2, RAP1GAP2, CD99, LYNX1, SIRPA, SCG5, SCG3, STXBP1, KCNMA1, WSB2, TTR, LAMP1, SAR1B, LGI3, HADH, RFX6, CAMTA2, SEC11C, RAB3B,
GC, A1CF, WNT4, PLEKHM2, SCGN, PDX1, SPTBN4, ABR, MINK1, WFS1, ZFYVE28, TICAM1, CPLX2, GAK, ZDHHC2, SYNGR4, PRELID3B, ITPK1, COBL, FXYD2, GCG, EDN3, FBXL16, CYSTM1, CADPS,
ATP6V1B2, TMED6, MAFA, NRSN2, PDXK, ANXA7, ELL2, CD63, IGIP, SCAMP5, MLXIPL, INS-IGF2, HNF4A, ARHGAP1, RGS4, MAFB, TMEM179, GCK, TMED4, MOB1B, SLC6A17, SCGB2A1, OGFR, STX1A, CBX6,
TGOLN2, ERO1B, PTPRN2, DNM1, CD99L2, MAN1A1, NUCB1, HSD17B14, ACVR1C, GLS, QDPR, PLCXD3, ATP6V0A1, HEPACAM2, NKX2-2, CALM3, VWA5B2, NAA20, RAP1GAP, PPP2R2C, PCSK1N, SLC7A2, TMEM176B, CKMT1B, GAD2
